Organism: Homo sapiens
Source: Harmonizome dataset Pathway Commons Protein-Protein Interactions
Set type: interacting protein
Association: protein-protein associations from low-throughput or high-throughput protein-protein interaction data
Measurement: association by data aggregation

Genes (90):
- ACADM (acyl-CoA dehydrogenase medium chain)
- ADH5 (alcohol dehydrogenase 5 (class III), chi polypeptide)
- ADNP (activity dependent neuroprotector homeobox)
- ARID4A (AT-rich interaction domain 4A)
- ARID4B (AT-rich interaction domain 4B)
- ARID5B (AT-rich interaction domain 5B)
- BBX (BBX high mobility group box domain containing)
- BCL11A (BCL11 transcription factor A)
- BCL11B (BCL11 transcription factor B)
- BEND3 (BEN domain containing 3)
- BRMS1 (BRMS1 transcriptional repressor and anoikis regulator)
- BRMS1L (BRMS1 like transcriptional repressor)
- CDK2AP1 (cyclin dependent kinase 2 associated protein 1)
- CDYL (chromodomain Y like)
- CHD3 (chromodomain helicase DNA binding protein 3)
- CHD4 (chromodomain helicase DNA binding protein 4)
- CSNK2A1 (casein kinase 2 alpha 1)
- CSNK2B (casein kinase 2 beta)
- CTBP1 (C-terminal binding protein 1)
- DNTTIP1 (deoxynucleotidyltransferase terminal interacting protein 1)
- EHMT2 (euchromatic histone lysine methyltransferase 2)
- EMSY (EMSY transcriptional repressor, BRCA2 interacting)
- ESD (esterase D)
- GATAD1 (GATA zinc finger domain containing 1)
- GATAD2A (GATA zinc finger domain containing 2A)
- GATAD2B (GATA zinc finger domain containing 2B)
- GSE1 (Gse1 coiled-coil protein)
- HDAC1 (histone deacetylase 1)
- HDAC2 (histone deacetylase 2)
- HDIP1 (HDAC and MIER1 interacting protein 1)
- HMG20A (high mobility group 20A)
- HMG20B (high mobility group 20B)
- IDH2 (isocitrate dehydrogenase (NADP(+)) 2)
- IKZF1 (IKAROS family zinc finger 1)
- IKZF2 (IKAROS family zinc finger 2)
- ING1 (inhibitor of growth family member 1)
- ING2 (inhibitor of growth family member 2)
- KDM1A (lysine demethylase 1A)
- KDM5A (lysine demethylase 5A)
- KPNA1 (karyopherin subunit alpha 1)
- KPNA3 (karyopherin subunit alpha 3)
- KPNA4 (karyopherin subunit alpha 4)
- KPNA6 (karyopherin subunit alpha 6)
- MBD2 (methyl-CpG binding domain protein 2)
- MBD3 (methyl-CpG binding domain protein 3)
- MIDEAS (mitotic deacetylase associated SANT domain protein)
- MIER1 (MIER1 transcriptional regulator)
- MIER2 (MIER family member 2)
- MIER3 (MIER family member 3)
- MTA1 (metastasis associated 1)
- MTA2 (metastasis associated 1 family member 2)
- MTA3 (metastasis associated 1 family member 3)
- PFDN2 (prefoldin subunit 2)
- PFDN5 (prefoldin subunit 5)
- PFDN6 (prefoldin subunit 6)
- PHF12 (PHD finger protein 12)
- PHF21A (PHD finger protein 21A)
- RB1 (RB transcriptional corepressor 1)
- RBBP4 (RB binding protein 4, chromatin remodeling factor)
- RBBP7 (RB binding protein 7, chromatin remodeling factor)
- RCOR1 (REST corepressor 1)
- RCOR2 (REST corepressor 2)
- RCOR3 (REST corepressor 3)
- RERE (arginine-glutamic acid dipeptide repeats)
- RREB1 (ras responsive element binding protein 1)
- SAP130 (Sin3A associated protein 130)
- SAP30 (Sin3A associated protein 30)
- SAP30L (SAP30 like)
- SIN3A (SIN3 transcription regulator family member A)
- SIN3B (SIN3 transcription regulator family member B)
- SINHCAF (SIN3-HDAC complex associated factor)
- SUDS3 (SIN3A corepressor complex component SDS3)
- TBL1XR1 (TBL1X/Y related 1)
- TNRC18 (trinucleotide repeat containing 18)
- TRERF1 (transcriptional regulating factor 1)
- TRMT61A (tRNA methyltransferase 61A)
- VBP1 (VHL binding protein 1)
- WDR5 (WD repeat domain 5)
- ZBTB2 (zinc finger and BTB domain containing 2)
- ZMYM2 (zinc finger MYM-type containing 2)
- ZMYM3 (zinc finger MYM-type containing 3)
- ZMYND8 (zinc finger MYND-type containing 8)
- ZNF217 (zinc finger protein 217)
- ZNF512B (zinc finger protein 512B)
- ZNF516 (zinc finger protein 516)
- ZNF521 (zinc finger protein 521)
- ZNF592 (zinc finger protein 592)
- ZNF609 (zinc finger protein 609)
- ZNF687 (zinc finger protein 687)
- ZNF827 (zinc finger protein 827)

Gene set: PWWP2A
PWWP domain containing 2A.  (NCBI Entrez Gene Database, 114825)
Link: http://www.ncbi.nlm.nih.gov/gene/114825
